Organism: Homo sapiens
Source: miEAA, NPInter mature

microRNAs (7):
- hsa-miR-212-5p
- hsa-miR-362-5p
- hsa-miR-485-3p
- hsa-miR-503-3p
- hsa-miR-5195-3p
- hsa-miR-532-3p
- hsa-miR-6884-5p

microRNA set: NONHSAG018177
